late endosome
Xenopus laevis, Gene Ontology annotations

A prelysosomal endocytic organelle differentiated from early endosomes by lower lumenal pH and different protein composition. Late endosomes are more spherical than early endosomes and are mostly juxtanuclear, being concentrated near the microtubule organizing center.

Identifier: GO:0005770
Synonyms: prevacuolar compartment
Parent terms: is a endosome
Child terms with annotated genes: multivesicular body (12); late endosome membrane (110); Mon1-Ccz1 complex (2)
Aspect: cellular component
Evidence codes: EXP inferred from experiment; IDA direct assay; IEA electronic annotation; IMP mutant phenotype; ISS sequence or structural similarity

Genes annotated directly (4):
- cd63.L (CD63 molecule L homeolog): is active in, EXP PMID:1993697
- lamp1.L (lysosomal-associated membrane protein 1 L homeolog): located in, IDA PMID:30612743
- mapkap1.L (MAPK associated protein 1 L homeolog): is active in, ISS
- rab7a.L (RAB7A, member RAS oncogene family L homeolog): is active in, IDA PMID:30612743; IMP (part of retinal ganglion cell; part of axon) PMID:30612743; IDA (part of retinal ganglion cell; part of axon) PMID:30612743; IDA (part of axon; part of retinal ganglion cell) PMID:30612743

Genes annotated directly: located in, IEA (48):
- ankrd13a.L (ankyrin repeat domain 13A L homeolog)
- ankrd13a.S (ankyrin repeat domain 13A S homeolog)
- ankrd13b.L (ankyrin repeat domain 13B L homeolog)
- ankrd13b.S (ankyrin repeat domain 13B S homeolog)
- apoa5.L (apolipoprotein A5 L homeolog)
- apoa5.S (apolipoprotein A5 S homeolog)
- atp7b.L (ATPase, Cu++ transporting, beta polypeptide L homeolog)
- bace1.L (beta-site APP-cleaving enzyme 1 L homeolog)
- bace1.S (beta-site APP-cleaving enzyme 1 S homeolog)
- kcmf1.L (potassium channel modulatory factor 1 L homeolog)
- ldlr.L (low density lipoprotein receptor L homeolog)
- magi2.S (membrane associated guanylate kinase, WW and PDZ domain containing 2 S homeolog)
- map2k1.L (mitogen-activated protein kinase kinase 1 L homeolog)
- map2k1.S (mitogen-activated protein kinase kinase 1 S homeolog)
- MGC75872.S (uncharacterized protein MGC75872 S homeolog)
- mtm1.L (myotubularin 1 L homeolog)
- mtm1.S (myotubularin 1 S homeolog)
- mtmr1.L (myotubularin related protein 1 L homeolog)
- mtmr2.L (myotubularin related protein 2 L homeolog)
- mtmr2.S (myotubularin related protein 2 S homeolog)
- notch2.L (notch 2 L homeolog)
- notch3.L (notch 3 L homeolog)
- pik3r4.L (phosphoinositide-3-kinase regulatory subunit 4 L homeolog)
- pik3r4.S (phosphoinositide-3-kinase regulatory subunit 4 S homeolog)
- plekhm1.S (pleckstrin homology and RUN domain containing M1 S homeolog)
- rab27a.L (RAB27A, member RAS oncogene family L homeolog)
- rab27a.S (RAB27A, member RAS oncogene family S homeolog)
- rab27b.L (RAB27B, member RAS oncogene family L homeolog)
- rab27b.S (RAB27B, member RAS oncogene family S homeolog)
- rab7b.L (RAB7B, member RAS oncogene family L homeolog)
- rab7b.S (RAB7B, member RAS oncogene family S homeolog)
- rapgef2.L (Rap guanine nucleotide exchange factor 2 L homeolog)
- rapgef2.S (Rap guanine nucleotide exchange factor 2 S homeolog)
- rubcn.L (RUN domain and cysteine-rich domain containing, Beclin 1-interacting protein L homeolog)
- sqstm1.L (sequestosome 1 L homeolog)
- stard3.L (StAR related lipid transfer domain containing 3 L homeolog)
- stard3.S (StAR related lipid transfer domain containing 3 S homeolog)
- stx8.S (syntaxin 8 S homeolog)
- tmem192.L (transmembrane protein 192 L homeolog)
- tmem230.L (transmembrane protein 230 L homeolog)
- tmem230.S (transmembrane protein 230 S homeolog)
- unc13d.L (unc-13 homolog D L homeolog)
- uvrag.L (UV radiation resistance associated L homeolog)
- uvrag.S (UV radiation resistance associated S homeolog)
- vipas39.L (VPS33B interacting protein, apical-basolateral polarity regulator, spe-39 homolog L homeolog)
- vps35.L (VPS35 retromer complex component L homeolog)
- vps35.S (VPS35 retromer complex component S homeolog)
- vps41.S (VPS41, HOPS complex subunit S homeolog)

Genes annotated directly: located in, ISS (4):
- cxcr4.L (C-X-C motif chemokine receptor 4 L homeolog)
- cxcr4.S (C-X-C motif chemokine receptor 4 S homeolog)
- lamtor2.L (late endosomal/lysosomal adaptor, MAPK and MTOR activator 2 L homeolog)
- lamtor2.S (late endosomal/lysosomal adaptor, MAPK and MTOR activator 2 S homeolog)

Further genes annotated to more specific terms (105):
abca5.L, abcb6.L, abhd6.L, abhd6.S, ap5m1.L, arl10b.L, arl8b.L, arl8b.S, atg9a.L, atg9a.S, atp13a2.L, ccz1b.L, cd63.S, cdip1.L, chmp1b.S, chmp2a.L, chmp2b.L, chmp2b.S, chmp3.S, chmp4b.L, chmp4b.S, chmp4c.L, chmp4c.S, chmp6.L, chmp6.S,
clcn3.L, clcn3.S, clcn6.L, hgs.L, kcnk6.L, kcnk6.S, lamp1.S, lamtor1.S, lamtor3.L, lamtor3l.L, laptm4b.L, laptm4b.S, litaf.L, litaf.S, litafd.L, litafd.S, mapkap1.S, mtmr4.L, mvb12a.L, mvb12b.L, mvb12b.S, nedd4l.L, nedd4l.S, nsg1.L, nsg1.S,
ntrk1.L, osbpl11.L, osbpl11.S, pikfyve.L, pip4p1.L, pip4p1.S, pip4p2.L, pip4p2.S, pld1.L, pld1.S, pld3.L, pld3.S, rab7a.S, rmc1.L, rnf13.L, rnf13.S, slc11a1.L, slc11a2.L, slc30a3.L, slc30a4.L, slc30a4.S, slc31a1.L, slc31a1.S, slc31a2.S, slc38a9.L,
slc38a9.S, slc39a14.L, slc39a14.S, snx16.L, snx16.S, sorl1.L, stard3nl.L, tmem106b.L, tmem106b.S, tmem59.L, tmem59.S, tpcn2.L, tspan15.L, tspan15.S, vamp7.L, vamp7.S, vopp1.L, vopp1.S, vps16.S, vps18.S, vps33a.L, vps33a.S, vps33b.L, vps37a.L, vps37a.S,
vps37b.L, vps37b.S, vps4a.L, vps4b.L, vps4b.S
